Organism: Homo sapiens
Source: Probes & Drugs

Targets (4):
- CTSS (cathepsin S): covalent; biochemical pActivity 5.3
- CTSL (cathepsin L): covalent; biochemical pActivity 6.2
- CTSB (cathepsin B): covalent
- CTSK (cathepsin K): covalent

Compound: PD224626
